# cochlear degeneration

Organism: Mus musculus (genes given as human orthologs)
Source: Harmonizome dataset MPO Gene-Phenotype Associations
Set type: phenotype
Association: gene-phenotype associations from phenotyping studies of knockout mice
Measurement: association by various assays depending on phenotype

Degeneration of the cochlea. (Human Phenotype Ontology, HP_0005102)

Genes (53):
ADGRV1, AP3D1, APOE, ATP2B2, ATP8B1, CASP3, CDH23, CLIC5, CLRN1, COL11A1, EDNRB, ELMOD1, ESPN, FBXO2, FZD4, GATA3, GFI1, GJB6, GRXCR1, IDUA, KCNJ10, KCNQ1, KIT, LAMA2, LHFPL5,
LOC102723475, LRTOMT, MPV17, MYO6, MYO7A, NAGLU, NDP, NGFR, PCDH15, PHEX, POLG, POU4F3, PTPRQ, RDX, S1PR2, SCARB2, SLC12A6, SLC12A7, SLC26A4, SLC26A5, SLC4A7, SOD1, SYNJ2, THRB, TMC1,
TMPRSS3, TUB, USH1C

Link: http://www.informatics.jax.org/searches/Phat.cgi?id=MP:0000032
